Organism: Homo sapiens
Source: Harmonizome dataset GO Molecular Function Annotations 2025
Set type: molecular function
Association: gene-molecular function associations from curated gene annotations
Measurement: association by literature curation

Genes (7):
- ADAM17 (ADAM metallopeptidase domain 17)
- CNTF (ciliary neurotrophic factor)
- ERAP1 (endoplasmic reticulum aminopeptidase 1)
- IL6 (interleukin 6)
- IL6R (interleukin 6 receptor)
- IL6ST (interleukin 6 cytokine family signal transducer)
- PYCARD (PYD and CARD domain containing)

Gene list: interleukin-6 receptor binding
Interacting selectively and non-covalently with the interleukin-6 receptor. (Gene Ontology, GO_0005138)
Link: http://amigo.geneontology.org/amigo/term/GO:0005138
